orexin receptor activity
Macaca mulatta, Gene Ontology annotations

Combining with orexin to initiate a change in cell activity.

Identifier: GO:0016499
Parent terms: is a G protein-coupled peptide receptor activity
Aspect: molecular function
Evidence codes: IBA biological aspect of ancestor; IEA electronic annotation

Genes annotated directly (2):
- HCRTR2 (hypocretin receptor 2): enables, IBA; IEA
- HCRTR1 (hypocretin receptor 1): enables, IEA
